Organism: Mus musculus
Source: MSigDB 2026.2.Mm, Mammalian Phenotype Ontology

Members (5):
Itga9, Efnb2, Elk3, Prox1, Mdfic

Gene set: MP_CHYLOTHORAX
an accumulation of chyle in the pleural space; chyle is fluid consisting of lymph and emulsified fats that is formed in the small intestine during digestion of fatty foods and taken up by the lymph vessels
Exact source: MP:0003660
